Gene set: fha
Species: Homo sapiens
Database: Harmonizome dataset GeneRIF Biological Term Annotations
Set type: biological term
Association: gene-biological term associations from literature-supported statements describing functions of genes
Measurement: association by literature curation

Genes (23):
- ITGA5 (integrin subunit alpha 5)
- RAD50 (RAD50 double strand break repair protein)
- ITGAM (integrin subunit alpha M)
- ABCA1 (ATP binding cassette subfamily A member 1)
- NFKB1 (nuclear factor kappa B subunit 1)
- ICAM1 (intercellular adhesion molecule 1)
- CHFR (checkpoint with forkhead and ring finger domains)
- PPP1R8 (protein phosphatase 1 regulatory subunit 8)
- MKI67 (marker of proliferation Ki-67)
- RNF8 (ring finger protein 8)
- NBN (nibrin)
- PNKP (polynucleotide kinase 3'-phosphatase)
- APLF (aprataxin and PNKP like factor)
- ITGB2 (integrin subunit beta 2)
- MRE11 (MRE11 double strand break repair nuclease)
- NIFK (nucleolar protein interacting with the FHA domain of MKI67)
- KIF1A (kinesin family member 1A)
- TIFA (TRAF interacting protein with forkhead associated domain)
- CHEK2 (checkpoint kinase 2)
- GHRL (ghrelin and obestatin prepropeptide)
- KIF13B (kinesin family member 13B)
- ATMIN (ATM interactor)
- MDC1 (mediator of DNA damage checkpoint 1)
